Organism: Candida albicans SC5314
Source: Gene Ontology annotations
Aspect: molecular function
Evidence codes: IBA biological aspect of ancestor

Genes annotated directly (1):
- PRO3: enables, IBA

GO term: pyrroline-5-carboxylate reductase activity
Catalysis of the reaction: L-proline + NADP+ = 1-pyrroline-5-carboxylate + NADPH + H+.
Identifier: GO:0004735
Parent terms: is a oxidoreductase activity, acting on the CH-NH group of donors, NAD or NADP as acceptor
